Organism: Homo sapiens
Source: GTRD 20.06 (part 2 of 2)
Method: at least one ChIP-seq meta-cluster of the factor in the promoter, -1000 to +100 bp from the transcription start site

Bound genes, continued:
UCP3, LINC00853, NLRP6, CYP4F8, GLUD1P2, CHMP2B, SETDB1, ENSG00000269038, PRAME, RRBP1, ZNF675, DOCK7, AL161668.1, AC068675.1, ARHGEF2, HDAC4-AS1, PPP2R5E, AC007950.2, DOC2A, IER5L, GGNBP2, TMTC4, ZNF510, SNORD101, SRSF10,
RFXANK, RP2, NR1I2, ZNF335, UBE2C, LINC03111, ZSCAN18, ETS2, PRKAG2, HOXA2, ENSG00000215146, PGP, ENSG00000186743, CEBPG, UBN1, ZFP91, EP400, SH3TC1, BRPF3, AC092720.1, AC009336.1, COPS4, SOCS5, AKT1S1, BAZ2B,
CHCHD2, DNAI3, SHPK, BTBD10, ENSG00000279363, KDM4B, ENSG00000227706, ZIM2, MGRN1, CDC42EP1, ENSG00000272692, TLDC2, SH3GL1P1, EHMT2, HERPUD1, RN7SL692P, TSC22D4, SLC71A1, GALK2, TFAP4, MRPL20-AS1, R3HCC1, FAHD2A, INTS13, SLC12A8,
H2AZ2-DT, LOC284788, ALDH1A2, ENSG00000224614, SPATA17, APIP, ENSG00000283147, PYCR3, AC073050.1, PIP5K1C, ENSG00000249927, SNUPN, RSPH4A, USP38, GOLGB1, CFDP1, TMEM205, SERPINB6, SH3BP5, MAP4K1-AS1, ZNF780B, POLD2, PDE4C, UXT, CISH,
HOXA13, PPP2CA, ITFG2, XPOTP1, DAZAP2, SLC9A1, DERL2, CUTA, RAB3A, ISG15, SERGEF, AFF1, ABHD10, ENSG00000279368, CTNS, TBC1D12, BRICD5, HES1, ENSG00000245904, TBPL1, CDK7, CHRNB1, RIMOC1, EVI5L, PHOSPHO2,
SCRT1, DNAJC4, SUV39H1, ARHGEF3, PSMD10, ANKHD1-EIF4EBP3, CNNM2, ENSG00000226419, AC005614.1, MDN1, ENSG00000213904, TTC21A, LINC01128, SENP1, RSPO4, ASB16-AS1, TP53BP1, ENSG00000253552, DDX11, AC083801.2, RNPC3, ZNF43, TMEM255B, PROC, TRNP1,
DIAPH3, SACK1A, ZNF417, AC005920.1, SLC1A3-AS1, FYN, LINC02210-CRHR1, CCDC8, SELENOW, ENSG00000239552, MRPL37, MIR638, RNU6-523P, ENSG00000283142, EIF2B2, AC008572.1, LINC02210, TDH, SPAG7, C19orf48P, FER, SIX4, CHLSN, CXCL10, RNF212B,
NEDD1, ENSG00000223734, YWHAH, TECPR1, SPX, AC012358.3, ENSG00000280161, MZT2A, HSPA5, THUMPD3-AS1, USP8, C9orf85, TFDP2, ANKS3, ETFBKMT, ZNF263, SLC5A10, TAB1, NFATC2IP, ENOPH1, TGIF2, ZNF876P, LTN1, RNU1-19P, HGD,
RPS6KA2, YARS1, WNK1, SYS1-DBNDD2, DNAAF3, MAGI1, SOX9, TRIP10, CIC, GAB3, CCT6B, PET100, PDZD2, AC008494.3, TRIB3, SNX8, EXOSC6, MARCHF3, ENSG00000255507, TBCD, RPN2, CYB561A3, NDUFAF5, KAT6B, PRORSD1P,
OTUD3, RIIAD1, WNT9B, DOP1A, MTMR4, ADGRV1, MAN1B1-DT, ETF1, MAGEC1, MRGPRF-AS1, MINCR, LINC03064, CRK, TMED1, PITX2, COMMD3, CCDC3, GPHRA, SARNP, XPO7, SLC35D2, ATXN10, TNRC18, LMBR1L, PRR4,
LOC124901449, AC103591.3, OPA1, FKBP14, ACVR2A, MZF1, BBS12, OR1AB1P, SPOCK2, RAB37, ATP6AP1, HIF3A, ENSG00000280157, SUZ12, LSMEM1, RHOBTB3, GIHCG, ST7-OT4, MRPL41, AP001046.1, UQCR11, LINC00254, CREM, ADAM9, PTH1R,
NRSN1, FBXO24, ARID4A, AC018653.3, CASKIN2, OLFM1, MRFAP1L1, PCGF5, WBP4, GAMT, KRTAP10-1, TSPEAR-AS1, CCNB2, NPHP4, YWHAZ, PPARGC1A, MIAT, TK1, SPAG9, ENSG00000255139, NDC1, AP005137.2, LINC00654, PLXDC1, CNDP2,
CTNNA3, G3BP1, ZSWIM4, PIP4P1, FPR3, ENSG00000229207, ANP32A, RAB3GAP2, OSGIN1, HNRNPL, JARID2, AHI1, THRA, PLA2G12A, TXN2, ENSG00000248415, POLR2M, ZNF446, ADGRG3, FIS1, SSMEM1, CYB5D1, ABT1, ENSG00000259404, WDR89,
ZNF655, LINC01426, HOXC9, CGGBP1, EIF2AK3-DT, NAXD, ZNF143-AS1, ENSG00000233529, TMPPE, GALNT8, SKIDA1, ZNF85, APLP1, PARD6G-AS1, DRC10, LETM2, ENSG00000272556, ENSG00000274823, MPDU1-AS1, C6orf52, ENSG00000226819, NARF, AMANZI, RBM14, GREP1,
LNX1, SLC7A8, ZNF491, SLC25A23, KIF21A, BMF, TRAJ13, ZSWIM1, LGR5, THEMIS2, TMPOP2, ZNF433-AS1, NONO, ENSG00000246982, SPATA2, S100A11, EDA, GET3, AC022916.1, TJP2, CDC45, SRP19, CDCA2, CMTR2, NAGLU,
ENSG00000232963, TXNDC16, TMEM167B, LYRM9, MVK, REDIC1, ULBP3, PER2, ERCC1, MIGA2, FBH1, TSN, PCYT1A, PRDM10-DT, ARHGEF28, LINC02140, CLIC1, COPS2, ASAH2B, EFNB2, MRPS26, CYP51A1, KIDINS220, RNA5SP146, AKR1C2,
H4C3, BAP1, H2AC25, TSPAN32, UQCC4, PTP4A1, NXN, PTEN, AC107294.1, PPP1R15A, AC083880.1, CDS1, NCAPG2, DBIL5P, HNRNPA0, RMI2, AC078776.1, AC005759.1, ZNF627, TGFBR3, ENSG00000280311, ENSG00000259788, LSM10, HGH1, CCDC80,
KBTBD2, HOXC13, LY6S-AS1, LINC01767, ENSG00000275011, ENSG00000227671, HAPSTR1, BPGM, RNU5F-1, FGD5-AS1, PLCXD1, APPL1, BLVRB, ZNF557, AFF4-DT, POGZ, PPT2-EGFL8, UAP1, CFB, ENSG00000186301, SNORA41B, CEP112, GRK5-AS1, SPATS2L, SULT1A2,
PGD, SLC25A27, C1D, SNAPC5, PTRH1, TATDN2, INTS4, H4C2, ZMYND8, IFNAR2, AC010327.5, CCDC61, SMPD1, ENSG00000267179, LINC01690, ARRDC4, INTS3, IFI27, CCT3, ATP7B, NFE2L1-DT, FABP5P5, OIP5-AS1, FSD1, ENOSF1,
DHX38, ENSG00000244300, FBXL19, RUVBL1, LOC105274304, MIR200CHG, RPL18A, HBD, CCDC137, FAM133A, ENSG00000264772, CFAP221, HBP1, FGF5, TAF1B, PLK1, CYP4F3, PISD, SIN3B, KLHDC9, CBR4, MIER1, PLSCR2, NDUFA2, LAMTOR5-AS1,
RASSF5, ENSG00000245552, RPS3P5, PCF11, RAET1E-AS1, AC007991.3, TMEM233, CAMK2A, CTTNBP2, AP000547.3, RGS12, WASF2, IL6ST-DT, TCERG1, UBR4, SEC24C, ANAPC13, ZFP90, SLC48A1, DDB1, TOR3A, ACTR1A, HLA-F-AS1, USP15, TLE4,
PLPPR4, BBS2, SUPT5H, RFESD, PLD3, S100P, HYKK, AFF4, KMT5C, CDK19, TXNRD2, AC026471.4, RETREG3, C9orf72, ENSG00000236445, NR2F6, GP6, LINC02608, CAPSL, IRAG1-AS1, LINC02288, FAM111B, PAQR8, DDIT3, TMEM170A,
MECP2, CYP39A1, DACH2, ENSG00000279673, TMCC2, RNVU1-23, AP005264.4, LCORL, PPP6R3, MSTO1, MUC12-AS1, RMI1, ENSG00000225511, P4HB, DPP9, SLC25A25, JAKMIP1-DT, EML3, MTHFR, TCEANC2, AC135178.4, ENSG00000259467, AC006581.1, ATP5F1E, BSDC1,
LCA5L, LOC102546299, MALSU1, SLC12A3, SVOP, LEPROTL1, RPL9P33, ZDHHC24, ENSG00000267110, LMF2, SNX19, CAMKK1, SEL1L2, ZPLD2P, NRBF2, STRN, PCDH10, RNF4, AAAS, MED29, USP35, ID2-AS1, NRL, ZNF441, ABR,
ZNF8, STK11, RAP2C-AS1, AL512306.3, SAP30L, TFEB, AC011773.1, MAP2K5-DT, KSR2, LRMDA, TMEM218, DNAI7, CENPP, SELENOO, H2AJ, CCDC28B, TSPYL2, CROT, SDE2, CLPB, ENSG00000236307, LOC101929609, TSLIG3C, MIEF2, VBP1,
MLLT1, ZNHIT6, VIM, ENKD1, ENSG00000244283, RNVU1-21, LOC124900476, MIR4470, EPCIP-AS1, ENSG00000267618, STAT3, AL132857.1, ENSG00000223874, HOXB2, ZNF211, TULP4, PXMP4, WTAP, GARNL3, OXSM, PCBP2, EGFLAM, ZNF436, ZNF695, CSE1L-DT,
ECE1, AC109597.2, ENSG00000267415, TIAM2, ZNF503, TMEM102, AGO4, AGTPBP1, ZNF486, MDH1, BUB3, AKNA, ENSG00000257303, CHPF, RPGRIP1, AP2B1, GREB1L, MYO18B, ICE1, DCAF16, CLTCL1, TMEM263, C19orf81, PIEZO2, ENSG00000271888,
ENSG00000182912, COLQ, ENSG00000229143, WDCP, SERINC1, COL4A6, ENSG00000218772, MYH14, STT3A-AS1, ENSG00000260338, ZNF14, DIXDC1, SRGAP1, NCAPG, PAF1, RENBP, LIX1L, CTB-1I21.1, NEBL, ENSG00000270673, SEC14L4, NOL8, SPG11, TRAJ14, PRKAB1,
WASF1, AC125603.1, AC092953.2, GPN3, PCLAF, IMP4, CFAP45, CCDC163, VPS4A, ALG11, CHD6, PLAAT3, ENSG00000249494, ELSPBP1, TTLL7, TRAPPC11, TBX18, MEIS2, FLNC, SRRT, RNVU1-4, GHR, CYGB, VCP, AC136628.1,
TTC39A, SLC25A42, TEP1, PLEKHM1, RFX3, AL592431.2, GAL3ST1, ENSG00000253445, GART, ABCC5-AS1, RPS27AP4, SIN3A, AC022784.6, C9orf78, ACTR1B, CCDC88A, ZNF439, RPS6KA5, KAT7, ENSG00000186184, ZNF195, SYT17, MTRES1, ADNP2, SP3,
TUFM, SARS2, NUP93, CHCHD3, PLEKHA7, ENSG00000152926, MAPK9, SCMH1, PUS10, C4BPB, PTGR3, AC027045.2, WAC, TPRG1L, SLFN5, MYL11, ENSG00000256948, ANKRD16, DUSP21, ACKR2, DCTD, DYNC2I1, TERF1, UBP1, TMEM127,
SLMAP, NEMP2, TRIM34, DST, SMC3, RN7SL418P, EXPH5, CNOT6L, CTPS1, WDR6, TFR2, TBC1D20, ETV2, ENSG00000234261, SLC39A3, ENSG00000272525, PER3, KIFC3, GDAP1, BEST1, CENPM, STARD3NL, ELOVL5, MIR4271, IL10RA,
ENSG00000259595, ENSG00000260565, ENTPD7, TVP23B, CELF3, AL118558.3, LINC03065, ELP3, TMEM45A, CLK4, RBMX, PRR11, SPRYD3, SOX5, PIGM, SUN2, COG3, PTBP1, PLAU, UBE2G1, KCNH2, AIDA, INPP5B, NARF-AS2, ZNF774,
METTL4, MGAT1, AC009097.4, PDE6D, AC087257.1, ABCC1, OXNAD1, AC005779.2, ENSG00000280426, SUGP1, PHF19, PROSER2-AS1, CD3E, MPHOSPH8, ZNF724, GJB1, PTP4A2, ENSG00000241146, LOC124904669, MCM4, C2orf92, C10orf143, MAPK14, MOGAT3, SCLT1,
RAB11A, SAMTOR, BRD3, SHARPIN, ENSG00000255292, TRABD-AS1, AC051619.8, INPP5A, IKBKB-DT, LUADT1, ATF5, GLYATL1-AS1, HOXB9, SYTL1, TTLL11, HOXB-AS1, SAMD11, ENSG00000266929, USP20, CEP152, CRPPA-AS1, ENSG00000228242, ITGB7, ZBTB20-AS1, TNIK,
GRAP2, PTCH1, ABHD5, CEP131, CANT1, NRBP1, LAMB1, BTG1, CARD8-AS1, USP49, TRIB1, ZFHX3-AS1, SPTBN1, GNA11, CHMP4B, EEF1A1, IBA57, CCNL2, ERVW-1, MYO9B, SNORD60, TTLL5, RBBP4, SDC2, HOXA3,
C2CD4B, PLS1, DCAF11, COX14, AIFM1, AC011518.1, STRA6, DUS2, TREX2, KDM6A, MAU2, LINC02734, ESR2, GAB1, BLCAP, FAR2-AS1, ROGDI, CEP350, APTX, ZNRF2, RUVBL2, DYSF, PRKCSH, PDXP-DT, WDR26,
ENSG00000273654, STK11IP, TMEM9, SYS1, AIRIM, ROPN1L, HEY2, AC078880.1, TEPSIN, SYNGR2, ZNF552, DNMT3B, ETFRF1, RNY3, ARID1B, TRMT13, AC004147.1, TXNL4B, RGS9BP, SNORD71, EOLA1, NOP53-AS1, DDX11-AS1, RPL36AL, ZNF670-ZNF695,
SMAD2, ORC2, C19orf73, NCAM1-AS2, LOC124900275, ENSG00000233492, PPP2R5B, STIP1, ENSG00000244649, ENSG00000279164, SGO2, TRAPPC9, AC009951.5, TNRC6B, SPTBN2, CYP3A5, ENSG00000261056, IFT70A, ENSG00000254064, CNOT10, DERL1, CCDC85C, RBPJ, MIR1207, CCDC137P1,
BMS1, RBM25, ENSG00000279753, ZNF138, MATCAP1, ARID1A, TMEM168, HSPA5-DT, ELL, DCTN3, BCL9L, ZNF878, ELFN1-AS1, GTF2I, ENSG00000115239, RPL7L1P8, FXYD6-AS1, ABCA11P, UQCRFS1-DT, ZBED5-AS1, ITGAM, DUSP22, ENSG00000232912, MED19, ENSG00000259899,
SGK1, GPR108, GTF3C1, LINC00665, CASP8AP2, LOC105371083, SPAG5, NR2C2, TRIM4, LINC00658, SHANK2-AS3, ARHGEF1, SP140L, NEK6, ENSG00000231747, MIR4766, DYRK1A, SERP1, SAXO6, JPH4, YPEL5, SMG7-AS1, PARP2, GFI1B, EFCAB11,
TIMM8B, ENSG00000242147, GRIP2, TAMM41, ENSG00000232065, LPXN, BAIAP2-DT, PSMB3, NSMAF, TRIQK, MRPL27, HS1BP3-IT1, AP3M2, NEURL1-AS1, TRGV7, ADAMTS4, CIRBP, TRMT10A, ACTB, PDIA6, LINC01124, USF3, STAT2, LINC00184, C19orf25,
TGM4, ENSG00000224467, FAM161A, RNU11, TMEM242, SMOC1, DHX36, CRYM, LRR1, H4C8, RBBP9, RNF139-DT, LOC105371712, TNFRSF9, MBTPS1, UBE2S, ZBTB40, AC074032.1, EIF2B3, POLR3K, ZNF416, TRIM9, ZNF324B, CCNG1, AC110769.2,
ARMH4, VEZF1, HDHD2, CRLF3, MIR17HG, ENSG00000237298, PDZD7, LINC00562, FBLN2, RHPN1, RNA5SP72, ZFP36L1, LPCAT2, TRIM45, LINC01607, ZNF790, MEA1, TSPAN3, PWWP3A, AC079447.1, C1QL4, ZZEF1, HNRNPDL, ADAM29, COPZ1,
C2CD2L, HTT, SPPL3, PADI2, TM2D3, TLE2, SEC14L1, ENSG00000259316, ENSG00000274086, RHBDD1, GNG4, AC008734.2, INTU, NPIPB8, RAD51AP2, ENSG00000258051, RAB4B, SLC71A3P, MDM2, HNRNPLL, DTX4, AC004069.1, TYW1, PRDM10, MYBPC1,
RALGPS2, CLCN6, PTRH2, PNPLA8, GPR158, RASA1, FBXL8, GFAP, ENSG00000268870, DNAJC5, CBX8, F10, ENSG00000257379, WDR55, DPH7, GPNMB, GALNT7, ENSG00000279407, DUSP10, ACLY, ENSG00000258017, GNAO1, ITK, LINC00642, CDC25A,
RNU6-1039P, MTFR1, ENSG00000217078, PATL1-DT, XPR1, VPS35, CDCA4P1, MED25, COPS3, MROH8, FAM111A, RNF144B, RASAL2-AS1, ENTPD4, DNAJB4, ENSG00000272410, LINC01298, ANOS1, PDE6G, SCNN1A, STARD5, SMIM20, ENSG00000176124, SSBP3, RNF20,
CLUHP3, KIAA0586, ENSG00000269095, PDGFRB, COX10-DT, ERCC5, TRAF2, CLN8, NAP1L3, MAFA, ENSG00000264920, UFL1, AL158817.1, AL513320.1, ZRANB2, RNU4-92P, RNU2-2, AIMP2, RN7SKP91, FAM227B, SERPINB8, YTHDF3, PTK2B, CDNF, AC010205.1,
DAB2IP, DNAJA3, LNPK, TSEN2, MZT1, MED7, RN7SL672P, ZNF718, ERC2, CEP70, ENSG00000255517, TMEM267, BARHL1, ASB1, AC113398.2, LOC124903037, TLX1, CCR5AS, DENND2C, NRDE2, ENSG00000124224, PSMD8, ENSG00000225098, SYNPO2L-AS1, NMNAT2,
ENSG00000196826, IGF1R, PPFIA3, TPCN1, VAMP1, TMEM106C, FBXO38, RILPL1, LCP1, AKAP13, ENSG00000249262, IGF2BP3, BLOC1S3, AC243960.1, DPY19L3, MIR4512, SLC17A7, SDAD1P1, ENSG00000268889, ARHGAP19-SLIT1, TSEN15, KIAA0513, AC010325.2, CALCOCO1, MNAT1,
LINS1, DUSP7, CD36, NR2F2-AS1, RPL35P5, AC010768.2, CERCAM, MTHFD1, ZNF91, AC093249.2, ORMDL1, TNFSF13B, DENR, FBXO31, DTNA, LINC01625, RSRC1, ENSG00000261349, NBR1, KCTD9, PNISR, RPL36P10, CD300LB, MPDU1, ENSG00000203761,
LRCH4, MTHFD2, ENSG00000261242, EMC3, ACSS2, G2E3, OPTN, HNRNPA1, MAP3K4, MUS81, ENSG00000253390, IL11RA, GYPE, DTWD1, ENSG00000280571, RPL35A, NFE2L1, AP005273.1, OSBPL3, AL139412.1, VEZT, MYC, RPRD1B, ADTRP, ZNF320,
MINK1, ZNF77, UBTD1, HJV, RCAN3, ENSG00000256100, TFRC, ENSG00000268400, SMARCD2, IGFBP1, ZNF107, GZF1, MAPK10, SFMBT2, ID2, CHMP1B, ZNF714, AC099343.2, MCM8, EIF3B, ACSM1, G2E3-AS1, MAD2L1BP, ESRP2, DMPK,
UBQLN2, NLK, GOT1, CDR2-DT, GCSAML, RNY4, VCF2, LOC105371597, LAMB4, TMEM108, ENSG00000139323, LINC03234, SSPOP, CNN3, SRSF11, FALEC, GAL3ST4, ERI3, MRPL46, SINHCAF, LANCL2, LOC124906194, HDAC4, GSTZ1, AC004771.4,
RAB40C, ENO1-AS1, MYLK3, TXNDC11, ATPAF1, UGGT1, TAOK1, EIF1, ENSG00000197099, SLC22A14, LYSMD1, TLCD3B, SLC33A1, XAB2, RBSN, PRDM7, SLC15A4, IER3, SKA2, GSE1, AOPEP, MARCOL, GLB1L2, DNM3, AMPD2,
SMIM14, CLN5, TBC1D10A, DUSP13B, TBC1D19, CEP57, SPRED2, LINC00466, F2, EHD4, MORC2, ZNF174, ENSG00000280351, PDIA4, NDUFAF8, SS18L2, JOSD1, PEX12, WDFY3-AS2, ZNF25, ARHGAP19, ERMAP, FAAP100, PIN1-DT, AC022201.2,
EHBP1, IL1RN, OTUB2, LINC02243, QKI, MTFR1L, DEPP1, RPS19, ENSG00000281010, GCHFR, ENSG00000169084, ENSG00000237352, AC010976.1, ADSL, MON1B, GMPR, AP1G1, DNAJB1, RNU6-1034P, ENSG00000260908, KLHL27, ABCC3, XIST, OSER1, ILKAP,
MAK16, MCTS1, CRYZL1, CRB3, SEL1L3, AL359915.1, SLC16A1, IFT74, HDAC11, PSMD9, ADGRB3, MAP3K12, FOXN3, AC078852.2, DCUN1D4, RELCH, IL15RA, LINC00921, SKIC2, LINC02691, ENSG00000255144, ENSG00000141858, LOC100996792, ZNF730, EGLN3,
PCNX4, CHI3L2, PEX1, ZDHHC5, CLK1, MAPKAPK3, S100A16, MPZL1, IQCF2, MMS19, MTPAP, FOXO3, DLG2, RPS29, RAD52, LOC105377134, AP001180.2, AMOT, TMC6, NNMT, C4orf33, MTCP1, MIR6508, ZCWPW2, IFI35,
FRMD5, SH3TC2, AQP7, SPTB, IPO4, ATP5PD, POLK, ZBTB45, AC022364.1, HMGB1, UBE2R2-AS1, THAP8, ENSG00000254553, AC124067.2, ACTL6A, ARVCF, OXR1, MAP3K14, USP14, SLC9A4, PRR13, IP6K1, SEC62, TLK2, UTP14A,
AMIGO2, S1PR5, RNU1-136P, SHB, POR, LRATD1, ASIC4, MAP3K3, UGT2B4, RHOV, CLK2, UBC, LINC02139, CRY2, CAPN8, COX10, NDUFA12, AC104389.5, XPO1, FAXDC2, SART3, SESN1, TSPAN4, PRKCB, SNAP23,
C3, RPGRIP1L, IRF9, ENSG00000256950, RMDN3, GARIN5A, AK2, MAML1, GPRIN2, ENSG00000259522, SHF, ENSG00000259196, RITA1, RNU6-92P, CFAP20, LHFPL5, INSYN1, LINC03146, GVINP2, ZNF3, ENSG00000256448, BROX, ENSG00000250061, CANX, SLC39A5,
CDK6, DAP-DT, LOC124902629, PDHB, APTR, ENSG00000257169, CNTRL, ANKRD54, RNF6, IFI6, ENSG00000233396, ENSG00000275198, HLA-DPB1, SORBS1, TANGO2, TPH2, GLTC1, OS9, LOXL1-AS1, DAPK3, MAN1C1, MBNL2, CTB-30L5.1, MIR448, MAST2,
HS3ST3B1, ATP6AP2, PHKG1, USP40, NEK5, ENSG00000228624, SALL4, BBIP1, MEF2C, ENSG00000269637, NUDC, ENSG00000280129, NCAM1, ANKRD11-AS2, TMEM161A, MYH9, FKBP3, RPS19BP1, GATAD2B, ENSG00000260927, TMUB2, GNL3L, NUF2, IRF8, LINC02851,
ENSG00000257221, ENSG00000263370, ENSG00000272894, BTF3, GSK3A, MRC2, ZBTB8B, GFRA3, CNTROB, PCYOX1L, CEPT1, NUP153, PXMP2, APBA1, ENSG00000279813, RNU6-1167P, ENSG00000273345, AL603839.1, URB1, C12orf57, LINC01825, TAF1, ANKRD13A, PI16, HSPA14,
CDK2AP2, DDX54, GPSM2, MCM7, SPC24, BEAN1-AS1, HIRA, KLRK1-AS1, TRIM15, HSF1, HHEX, AFG2B, HIBADH, ENSG00000283635, LINC00513, EMG1-1, ZNF654, ATG3, RN7SL87P, IGFL2-AS1, RHPN1-AS1, AC010997.3, DRC12, TRADD, ZNF8-ERVK3-1,
AC100830.2, SCAT1, RGR, FERMT3, GATA6-AS1, LOC105375743, ZNF837, LOC124900179, SPI1, AL158152.2, CLASP2, RPS7, TUBG1, OR4G3P, SLC7A11, MRPL18, KIF1B, RASAL1, RPL23P7, YIF1B, TTLL4, KRT18P12, PER1, ABHD2, HNRNPK,
RBM27, EIF2B4, RPS12, HEXB, AC107375.1, TMEM209, RNH1, ENSG00000227702, POLR2L, CCNA2, ENSG00000269755, ARHGAP18, AJ009632.2, LOC101928093, CLN8-AS1, SLC4A7, CDH3, DMXL2, C1QTNF6, SLC41A1, HMGN1P13, GUCD1, FLVCR1, ZNF69, GNAS,
DYRK2, GPSM3, MORC3, SMAD5, EIF5, EFHB, SLC35A1, GTPBP1, CHD8, ACAA1, RAB36, CDC40, GATM, CDR2, BORCS8, FTO, ADAD2, ENSG00000244039, STAU2, AC099524.1, AC060234.1, KAT2B, CELF1, JUP, RNA5SP20,
WAPL, AC011611.2, ZNF626, ENSG00000262304, POLE, ACOX1, RIOX1, GUSBP5, CDK12, ZBED5, ONECUT2, PEX13, MIR1265, HMGA1, FBXO8, POLG-DT, GLS2, PA2G4, CLSPN, RABGGTA, PPM1K, SFI1, AMD1, GATA6, AC015795.1,
MAP3K9, MBIP, FH, IL19, SNORA24B, FBXL20, RPRD1A, H2AZ2, CNGA1, ZNF700, TIMM17B, AASDHPPT, ENSG00000226149, LYN, CLASP1, MIS12, MEI1, ZNF101, CS, FBF1, TET2, SCAI, VPS52, THPO, ENSG00000265888,
LINC03102, ENSG00000187172, ZDHHC9, GCGR, ENSG00000224441, KDM2A, DPH5-DT, AL645608.2, RAB7A, AC008280.3, AL031123.2, LBX2-AS1, WSB1, PPIG, LOC105370921, ADGRF3, DNAJC14, EARS2, SLC38A9, SLC45A4, LRRFIP1, XRCC3, SEC22A, ENSG00000224758, BNIP3L,
ENSG00000256155, RBM48, ENSG00000277583, CCZ1P1, RGS5, LINC02593, ATPAF2, PNRC2, GBA1LP, LOC124902280, NCALD, RCOR1, NAP1L2, PAQR9, RPL23AP79, YIPF3, NF1, RHOA, ENSG00000226580, CCT7, TUBA4A, HLA-DMA, ZBED8L, LYPLA2, ENSG00000279747,
TCP1, ZBTB20, RNASET2, VDAC1P13, F7, TP53TG1, TNP1, LOC100507384, PABPN1, STON2, ENSG00000258082, QPRT, OPLAH, HLTF, YWHAQ, GYPA, LRIF1, GRIK1-AS3, TCF4, GSR, KCTD2, ACBD3, CNIH1, RAB5C, PPP2R5A,
ECPAS, WEE2-AS1, ZNF442, SNX32, ZNF691-DT, APC, MAGI3, WDR64, DNMBP-AS1, IFITM3, PDZD8, UFD1-AS1, AL355076.2, BKGD, ARSK, DNAJC27-AS1, KANSL1, ENSG00000237137, SNHG10, CRNKL1, ARL17B, MIR5093, SLC5A5, ENPP4, YIF1A,
AL355001.2, RWDD4, IER5, SCML1, ZNF775, HACD2, AL645608.1, MIR3160-1, CYP2R1, UNC13D, CHAF1A, ANKHD1-DT, HACL2, POU4F1, S100A6, AC073657.1, EDDM13, ENSG00000064489, ZNF540, DNAJC9, ENSG00000256681, ZBTB17, DOHH, TFE3, AC110285.5,
CHPF2, SPTBN4, LENG1, GNAZ, SYDE2, FAM111A-DT, PRICKLE4, AL133268.3, ZNF682, ENSG00000278050, TGIF1, MARCHF4, RRP12, RDUR, CNOT9, CBLB, LRRC17, KDM4A, VNN2, PPT2, KCTD7, HELB, LTBP4, WHR1, LOC124903372,
STARD4, RTN4RL1, BX323046.1, NAA15, ENSG00000130703, AC019193.3, CYB5A, PC, NDUFC1, CTDSPL, ENSG00000279840, RNF14, AL138762.1, DMAC2L, ADGRG1, RRAS2, SLC17A2, ZNF833P, HSPA1B, ENSG00000214189, LINC02432, PCIF1, CEP164, ABHD8, IWS1,
ODAD4, APOD, AC108448.1, ISOC2, AD000671.3, TMEM167A, HDGF, IQGAP2, HYAL3, ENSG00000133961, RAP2C, SMOX, MSH5, VIM-AS1, ST7L, FAM133B, VDAC2, GTPBP3, SFXN3, DDX5, RCN1, EOLA1-DT, TPM1, TTC23, ENSG00000227245,
SEMA4F, CDC20B, LOC105372321, UBQLN1, SH2D3A, ACO2, MOV10, GTPBP6, SLC67A1, METTL14, PFN4, CHTF18, DNAAF11, ESPL1, SELENOI, ENSG00000229666, TNFRSF10C, SRGAP2C, PCBD1, AC124067.4, PEAR1, TMX4, GBF1, ALOXE3, SGTB,
HDIP1, CARS2, SULT1A1, MRPL20, AKAP8L, ENSG00000226445, SAMM50, FAM117A, ENSG00000256566, AL080276.2, SNORD87, DLGAP4-AS1, PPP2R2A, KCNC3, TMEM198B, SEPTIN7-DT, MDK, LINC01629, NXT1, IL6ST, AL023803.3, ZNF681, PKIB, TRMT10B, ATP5F1BP1,
HTT-AS, THAP9, PSMA3, KANSL2, ARMC8, LOC105379350, AKR1C3, FBXO5, SLC28A2-AS1, CHPT1, AP001437.1, CDKL3, PASK, FAM8A1, MIR5087, ENSG00000257355, SLC44A4, FCRLB, ENSG00000279744, ADRA1D, TULP3, ENSG00000276919, HIGD1A, KMT5A, CAPZA2,
ENSG00000232504, RSPH14, DESI1, ENSG00000225173, GSTO1, TSGA10, PSKH1, ENSG00000213579, ART4, ZNF367, DNAJB2, SAMD4B, MSMO1, IRS2, MTMR14, ACP6, COX15, PPP3CA-DT, HCCS-DT, TMC4, RBM39, TMBIM6, EIF2AK3, DNAAF8, UEVLD,
NUP42, C21orf58, TAPBPL, RN7SL778P, LINC01732, PTK2, PNKD, ACTN1, AL136115.1, PIGO, TRA2B, MAP3K7, BMP6, TRIM32, ACSS3, LOC93429, MADD, RNA5SP449, UBR7, POLG2, ENSG00000255471, AC024028.1, TGFBR2, BAG2, PMS2,
DRC3, UBR3, ZNF680, AP3D1, PLD1, AC025280.2, PREP, MBNL1-AS1, C3orf18, ENSG00000224666, ZSCAN16-AS1, NUCB1-AS1, NEURL2, ARF4, TMEM94, ULK3, PFKM, PXN, HYCC2, LINC01762, HEPH, FASN, PPM1B, AP000944.1, ACYP1,
AC022007.1, ID1, HAS3, SPCS3-AS1, ZNF823, AC082651.4, MTTP, ANO10, MIA, ZNF284, ENSG00000271849, OAZ2, TSLIG1, ENSG00000274798, SLEAR, AC068389.2, TEDC1, SSX1, MYO1B, MME, ENSG00000233008, AP005202.1, TLX1NB, TMEM63B, IGLV2-8,
RNU1-2, HNRNPR, NBAS, AARS1, SMURF2, RNY3P11, PHF5A, SGSM1, SERTAD2, ENSG00000224001, ZNF44, FBXL2, VWA7, ST7-AS2, SOX9-AS1, ENSG00000197912, QTMAN, WBP1, ALDOA, CALM2, ZFR, BCL2L1, ARHGAP23, ZNF674, RNU5A-1,
MEIOB, PREPL, ENSG00000223910, MIR8074, FAM174C, PIGN, C2orf15, DNAJB5-DT, SSR4, PKNOX2-DT, DLEU2, PIR, HECW2-AS1, PKM, HPN, PKNOX2, LSM4, CCDC28A, GIN1, APOOL, RHNO1, SH2D6, EME1, ENSG00000271991, SSBP4,
IQCN, ENSG00000264538, ENSG00000279539, LOC101928053, MRPL28, CUL3, ENSG00000232783, ENSG00000261202, ENSG00000229582, AF107885.2, DROSHA, JMJD1C, SNX25, TTC24, GON4L, NUDT19, CTDSPL2, AC074286.1, ZNF503-AS2, ZFHX2, ALDH1L1, CFAP299, DCAKD, ZNF8-DT, SNHG4,
PUM2, RFX2, WDR5B, PPFIBP2, ENSG00000227773, ZSWIM9, SYNCRIP, ENC1, BAZ1A, POU2F1, HIBCH, FER1L6-AS1, HOXA9, ZNF669, WNT1, GSTCD, RNF181, MGAT2, PNN, AL732292.2, CCZ1B, MIR4259, COPG2, ENSG00000232104, EGFR-AS1,
TCIRG1, GBE1, WDPCP, PAX9, DNAJB5, MTFR2, USP37, EFHC2, TMEM120B, CHAMP1, LRP6, NACA, GALNT2, RAB11B, MDC1, AL355870.1, INTS14, RAB39A, DNAL4, TRIM67, ZNF200, NSD3, APOM, PRADC1, AC123786.1

Factor: PBX2 (PBX homeobox 2)
